# proteasome complex

Organism: Candida tropicalis MYA-3404
Source: Gene Ontology annotations
Aspect: cellular component
Evidence codes: IEA electronic annotation

A large multisubunit complex which catalyzes protein degradation, found in eukaryotes, archaea and some bacteria. In eukaryotes, this complex consists of the barrel shaped proteasome core complex and one or two associated proteins or complexes that act in regulating entry into or exit from the core.

Genes annotated directly (3):
- RPN1 (proteasome regulatory particle base subunit): part of, IEA
- RPN3 (proteasome regulatory particle lid subunit): part of, IEA
- RPN2 (proteasome regulatory particle base subunit): part of, IEA

Further genes annotated to more specific terms (14):
- CTRG_00145 (proteasome core particle subunit beta 6)
- CTRG_01957 (proteasome regulatory particle lid subunit)
- CTRG_05515 (proteasome core particle subunit beta 7)
- PRE1 (proteasome core particle subunit beta 4)
- PRE10 (proteasome core particle subunit alpha 7)
- PRE2 (proteasome core particle subunit beta 5)
- PRE3 (proteasome core particle subunit beta 1)
- PRE5 (proteasome core particle subunit alpha 6)
- PRE8 (proteasome core particle subunit alpha 2)
- PRE9 (proteasome core particle subunit alpha 3)
- PUP1 (proteasome core particle subunit beta 2)
- PUP2 (proteasome core particle subunit alpha 5)
- PUP3 (proteasome core particle subunit beta 3)
- SCL1 (proteasome core particle subunit alpha 1)

Identifier: GO:0000502
Synonyms: proteasome
Parent terms: is a intracellular protein-containing complex; is a endopeptidase complex
Child terms with annotated genes: proteasome core complex (13); proteasome accessory complex (1)
